CUT catabolic process
Homo sapiens, Gene Ontology annotations

The chemical reactions and pathways resulting in the breakdown of cryptic unstable transcripts (CUTs).

Identifier: GO:0071034
Synonyms: cryptic unstable transcript catabolic process
Parent terms: is a RNA catabolic process
Child terms with annotated genes: nuclear polyadenylation-dependent CUT catabolic process (2)
Aspect: biological process
Evidence codes: IBA biological aspect of ancestor; IEA electronic annotation; IMP mutant phenotype

Genes annotated directly (4):
- EXOSC3 (exosome component 3): involved in, IMP PMID:19056938; IBA
- EXOSC2 (exosome component 2): involved in, IBA
- EXOSC10 (exosome component 10): involved in, IMP PMID:19056938
- DIS3 (DIS3 exosome endoribonuclease and 3'-5' exoribonuclease): involved in, IMP PMID:19056938; IEA

Further genes annotated to more specific terms (1):
- ZCCHC7 (zinc finger CCHC-type containing 7)
